Organism: Rattus norvegicus
Source: PathWhiz, Enrichment Map gene sets
Note: members projected from human orthologs

Genes (1):
- Cyp3a9 (cytochrome P450, family 3, subfamily a, polypeptide 9)

Pathway: Levomethadyl Acetate Metabolism Pathway
Identifier: PW000614
